Gene set: ACALABRUTINIB
Species: Homo sapiens
Database: Harmonizome dataset DGIdb Drug Targets 2026
Link: https://dgidb.org/results?searchType=drug&searchTerms=ACALABRUTINIB
Set type: drug
Association: protein-drug associations by data aggregation and curation
Measurement: association by data aggregation

Genes (16):
- TXK (TXK tyrosine kinase)
- TEC (tec protein tyrosine kinase)
- BMX (BMX non-receptor tyrosine kinase)
- ITK (IL2 inducible T cell kinase)
- BTK (Bruton tyrosine kinase)
- FYN (FYN proto-oncogene, Src family tyrosine kinase)
- BLK (BLK proto-oncogene, Src family tyrosine kinase)
- LYN (LYN proto-oncogene, Src family tyrosine kinase)
- ERBB4 (erb-b2 receptor tyrosine kinase 4)
- SRC (SRC proto-oncogene, non-receptor tyrosine kinase)
- LCK (LCK proto-oncogene, Src family tyrosine kinase)
- JAK3 (Janus kinase 3)
- TP53 (tumor protein p53)
- ERBB2 (erb-b2 receptor tyrosine kinase 2)
- EGFR (epidermal growth factor receptor)
- CYP3A4 (cytochrome P450 family 3 subfamily A member 4)
